Organism: Xenopus laevis
Source: Alliance of Genome Resources disease annotations
Evidence codes: IEA electronic annotation

Associated genes (7):
- slc26a4.2.L (solute carrier family 26 member 4 gene 2 L homeolog): implicated via orthology, IEA based on SLC26A4 (Hsa)
- slc26a4.2.S (solute carrier family 26 member 4 gene 2 S homeolog): implicated via orthology, IEA based on SLC26A4 (Hsa)
- slc26a4.3.L (solute carrier family 26 member 4 gene 3 L homeolog): implicated via orthology, IEA based on SLC26A4 (Hsa)
- slc26a4.3.S (solute carrier family 26 member 4 gene 3 S homeolog): implicated via orthology, IEA based on SLC26A4 (Hsa)
- slc26a4.L (solute carrier family 26 member 4 gene 1 L homeolog): implicated via orthology, IEA based on SLC26A4 (Hsa)
- slc26a4.S (solute carrier family 26 member 4 gene 1 S homeolog): implicated via orthology, IEA based on SLC26A4 (Hsa)
- tg.L (thyroglobulin L homeolog): implicated via orthology, IEA based on TG (Hsa)

Further genes annotated to more specific terms (66):
adipoq.L adipoq.S adrb2.L adrb2.S c4a.L ca1.L cat.2.L cat.2.S cat.3.L cat.3.S cat.L cd40.L cd40.S cd40lg.L cd40lg.S ctla4.L ctla4.S cyp1a1.L cyp1a1.S dicer1.L dicer1.S dnmt1.L dnmt1.S esr2.L fas.S
fkbp1b.L fkbp1b.S gc.S gstp1.L ifng.L ifng.S igf1.L igf1.S igf1r.L igf1r.S il10.L il10.S il18.L il18.S il1b.L il1b.S il6.L il6.S il6r.L il6r.S itgb3.L kif1a.L kif1a.S lta.L lta.S
mthfr.L mthfr.S ogg1.L ptpn22.L serpine1.L serpine1.S tnf.L tnf.S tp53.L tp53.S tshr.L tshr.S vdr.L vdr.S vegfa.L vegfa.S

Disease: goiter
A thyroid gland disease that involves an abnormal enlargement of the thyroid gland.
Identifier: DOID:12176
Synonyms: goiters; goitre
Parent terms: is a thyroid gland disease
Child terms with annotated genes: Graves' disease (65); nodular goiter (8)
